GO term: lung alveolus development
Species: Canis lupus familiaris
Database: Gene Ontology annotations
Description: The process whose specific outcome is the progression of the alveolus over time, from its formation to the mature structure. The alveolus is a sac for holding air in the lungs; formed by the terminal dilation of air passageways.
Identifier: GO:0048286
Synonyms: alveolarization; alveologenesis
Parent terms: is a animal gross anatomical part developmental process; part of lung development
Child terms with annotated genes: lung saccule development (2)
Aspect: biological process
Evidence codes: IEA electronic annotation

Genes annotated directly: involved in, IEA (6):
ERRFI1, PKDCC, STRA6, CLDN18, BMPR2, FBN1

Further genes annotated to more specific terms (1):
- FGF10 (fibroblast growth factor 10)
